# THEOPHYLLINE GLYCINATE

Organism: Homo sapiens
Source: Probes & Drugs

Targets (8):
- ADORA2A (adenosine A2a receptor): antagonist; drug target
- ADORA2B (adenosine A2b receptor): antagonist; drug target
- ADORA3 (adenosine A3 receptor): antagonist; drug target
- PDE4C (phosphodiesterase 4C): inhibitor; drug target
- PDE4B (phosphodiesterase 4B): inhibitor; drug target
- ADORA1 (adenosine A1 receptor): antagonist; drug target
- PDE4A (phosphodiesterase 4A): inhibitor; drug target
- PDE4D (phosphodiesterase 4D): inhibitor; drug target
